polyubiquitin modification-dependent protein binding
Dictyostelium discoideum, Gene Ontology annotations

Binding to a protein upon poly-ubiquitination of the target protein.

Identifier: GO:0031593
Parent terms: is a modification-dependent protein binding
Aspect: molecular function
Evidence codes: IBA biological aspect of ancestor; ISS sequence or structural similarity

Genes annotated directly (1):
- psmD4 (26S proteasome non-ATPase regulatory subunit 4): enables, ISS; IBA

Genes annotated directly: enables, IBA (9):
- DDB_G0275557 (hypothetical protein)
- DDB_G0279421 (hypothetical protein)
- DDB_G0282215 (AAA ATPase domain-containing protein)
- DDB_G0282241 (hypothetical protein)
- DDB_G0283971 (hypothetical protein)
- npl4 (nuclear protein localization 4)
- rcbA (repC-binding protein A)
- sonA (UAS domain-containing protein)
- ufd1 (ubiquitin fusion degradation protein UFD1 family protein)
